Disease: cartilage disease
Species: Caenorhabditis elegans
Database: Alliance of Genome Resources disease annotations
Description: A connective tissue disease that is located in cartilage.
Identifier: DOID:1222
Synonyms: cartilage diseases; cartilage disorder; chondropathy
Parent terms: is a musculoskeletal system disease; is a connective tissue disease
Child terms with annotated genes: Tietze's syndrome (1); osteochondrodysplasia (204)
Evidence codes: IEA electronic annotation

Associated genes (3):
- zmp-6 (Peptidase metallopeptidase domain-containing protein): marker via orthology, IEA based on Mmp3 (Rno)
- zmp-5 (Peptidase metallopeptidase domain-containing protein): marker via orthology, IEA based on Mmp3 (Rno)
- dbl-1 (Protein dbl-1): implicated via orthology, IEA based on BMP4 (Hsa)

Further genes annotated to more specific terms (202):
smrc-1, hsd-1, cyp-13B2, F21D5.7, gpn-1, rab-8, Y18H1A.11, grd-11, F09G8.5, atf-2, mom-5, hlh-30, F56A8.9, gsa-1, lpd-7, osm-9, nac-3, apy-1, anoh-1, cyp-13A8, bmy-1, dnsn-1, gpa-7, cyp-13A12, C47D12.2,
erd-2.2, rab-33, let-805, Y38H6C.16, dhcr-7, F02E9.7, gpx-7, osm-6, cyn-5, gpa-16, xbx-1, cwn-1, sqv-7, C55A6.1, grd-2, sem-2, che-11, fkb-3, fkb-5, gpx-2, daf-1, sms-2, gpa-1, sulp-5, hhat-2,
srp-7, col-121, let-268, sul-2, cyp-13A5, gpap-1, cyp-25A2, mrpr-1, cyp-13A1, Y105C5A.24, sec-15, pdfr-1, hda-6, bus-5, ift-81, cki-2, sulp-4, sma-6, cyp-13A10, sqv-8, srp-2, ZK84.2, mpk-1, cyp-13A2, sedl-1,
cebp-1, dyf-2, nmat-1, smrd-1, gpa-3, B0228.7, crh-2, nac-1, che-3, unc-52, sql-1, zipt-13, C26B9.6, Y105E8A.14, cyp-13A3, sulp-2, F26F2.7, wrt-1, gpa-15, sptf-1, lrk-1, pst-1, K10C3.5, fard-1, odr-3,
che-2, prx-5, pek-1, gpx-6, tbce-1, osm-1, goa-1, gcy-28, hhat-1, srp-6, gpa-4, rml-4, qua-1, kin-2, irk-3, gpx-1, fln-1, Y56A3A.22, pps-1, ocr-4, Y56A3A.2, pdi-2, egl-30, rbm-5, crn-4,
rnt-1, figo-1, wrt-4, tric-1B.1, C02B8.6, dylt-2, cogc-4, vab-15, suco-1, cyp-25A3, ads-1, srp-8, cyp-25A4, lonp-1, mua-3, popl-1, cyp-25A1, egl-4, cyp-13A7, tent-5, rpl-10L, wrt-8, cyp-13A11, nas-39, cyn-6,
nmat-2, unc-68, lmbr-1, zip-4, rpl-3, bro-1, ift-139, ZK563.7, gpa-2, Y73F8A.26, tric-1B.2, grd-1, fkb-4, sqv-2, pde-4, erd-2.1, elt-1, sec-20, K03B8.6, sbds-1, cyp-13A6, M04D5.1, ptp-2, egl-15, ifta-1,
sqv-6, rpl-13, odr-8, hog-1, cyp-13A4, sulp-3, daf-4, sma-4, pcyt-1, pdi-1, acl-7, ufbp-1, ost-1, sec-24.1, sms-1, eri-1, psd-1, cyp-13B1, ced-9, wdr-60, rib-2, F45G2.8, rib-1, ddr-2, rab-10,
wrt-7, eif-6
